Organism: Homo sapiens
Source: miEAA, HMDD precursor

microRNAs (17):
- hsa-let-7c
- hsa-mir-122
- hsa-mir-126
- hsa-mir-127
- hsa-mir-150
- hsa-mir-151a
- hsa-mir-182
- hsa-mir-192
- hsa-mir-200c
- hsa-mir-204
- hsa-mir-20a
- hsa-mir-21
- hsa-mir-210
- hsa-mir-211
- hsa-mir-382
- hsa-mir-423
- hsa-mir-494

microRNA set: Kidney Injury
